positive regulation of signal transduction
Arabidopsis thaliana, Gene Ontology annotations

Any process that activates or increases the frequency, rate or extent of signal transduction.

Identifier: GO:0009967
Synonyms: up regulation of signal transduction; up-regulation of signal transduction; upregulation of signal transduction
Parent terms: is a regulation of signal transduction; is a positive regulation of cell communication; is a positive regulation of signaling; is a positive regulation of response to stimulus
Regulates: positively regulates signal transduction
Child terms with annotated genes: positive regulation of abscisic acid-activated signaling pathway (54); positive regulation of gibberellic acid mediated signaling pathway (6); positive regulation of auxin mediated signaling pathway (9); positive regulation of cytokinin-activated signaling pathway (1); positive regulation of salicylic acid mediated signaling pathway (9); positive regulation of red or far-red light signaling pathway (1); positive regulation of brassinosteroid mediated signaling pathway (13); positive regulation of intracellular signal transduction (8); positive regulation of glucose mediated signaling pathway (1)
Aspect: biological process
Evidence codes: IEA electronic annotation; IMP mutant phenotype

Genes annotated directly (3):
- ATARCA (Transducin/WD40 repeat-like superfamily protein): involved in, IMP PMID:25731164; IEA
- RACK1B_AT (receptor for activated C kinase 1B): involved in, IMP PMID:25731164; IEA
- RACK1C_AT (receptor for activated C kinase 1C): involved in, IMP PMID:25731164; IEA

Further genes annotated to more specific terms (100):
PAD4, AT1G66360, CDPK2, AT5G12050, AT1G48590, RHA2A, BGLU18, EIN2, AAT1, TAP46, AT4G34220, CDG1, HPY2, AT4G12810, RHA2B, GCR1, HAI2, PLDALPHA1, GHR1, PTAC12, OST1, AT1G67160, AT3G17410, ESE1, BSU1,
RCAR3, MYB101, SDIR1, NUDT6, EHB1, TTL2, CIP1, PLDDELTA, MYB77, AT5G36270, MYB96, AT1G67890, RCN1, AT1G18470, LYK3, C2, SEH1H, AT1G70790, DHAR1, AT4G12820, GAI, AT3G42800, AT3G03730, SLY1, AT5G37740,
PKT3, MAPKKK18, AT1G73580, AT5G49470, AT5G47710, AT2G01540, AT5G43410, AT1G19550, AIRP2, AT1G67800, AT3G13980, YAK1, AT2G25570, AT1G69160, NAC062, AT1G54200, AT1G63100, CBP60G, HDA15, EXO70B1, CPK4, RBP-DR1, WRKY70, ABCB13, MYBR1,
TTL1, AT3G19100, DHAR2, CDL1, CML38, MYB33, NAC096, AIRP1, MGP, AT1G23140, AT2G15300, AT3G59390, AT5G18610, SSP, AT1G12490, ABCB1, RGLG1, AT1G70810, KIN10, TOR, MYB73, ABCB19, FUS3, GP ALPHA 1, RIC3
